Set: dorsal fin morphogenesis
Species: Danio rerio
Database: FishEnrichr library Phenotype GeneRIF Predicted zscore
Set type: genes predicted for the term from their co-expression with genes already linked to it

Genes (97):
ackr3b, adgra2, adgrg6, ajuba, akap12b, akt2, alcamb, amotl2a, and2, angptl2b, arf1, cdh5, cdon, cemip2, cers2b, cldne, col12a1b, col18a1a, col1a1a, col4a5, col4a6, crabp2b, creb3l2, ctnna1, cyp26a1,
disp1, dld, dlx3b, dock1, dusp6, efnb2b, ephb4a, ephb4b, erbb2, fbln1, fbn3, fgf3, fgfr1a, foxa3, foxc1a, fras1, frem1b, frem2a, fzd7a, fzd7b, gata5, gata6, gfpt1, gli2a, gli2b,
gpc4, grhl1, gsc, gspt1l, hes1, hmcn2, igf2bp1, ism1, itga8, itgav, jupa, klf6a, krt8, lama1, lama5, lamb1a, lfng, lft1, mmp11a, mmp11b, mttp, net1, nog1, notch1b, ntn2,
nucleolin, pard6gb, plod1a, prdm1a, prdm5, ptch2, rock2a, ror2, sec31a, smarca4a, smo, snai1a, sulf1, tfap2a, tfap2c, vangl2, vap, vclb, wls, wnt3a, wnt5b, ybx1
